Organism: Homo sapiens
Source: Harmonizome dataset GO Biological Process Annotations 2015
Set type: biological process

Genes (25):
ANK3, ANLN, APC, BBS4, CEP55, CFL1, CKAP2, CUL7, DAXX, KIF20A, KIF23, KIF4A, KIF4B, MITD1, MYH10, NUSAP1, PLK1, RACGAP1, RASA1, SNX18, SNX33, SNX9, SPTBN1, STAMBP, USP8

Set: mitotic cytokinesis
A cell cycle process that results in the division of the cytoplasm of a cell after mitosis, resulting in the separation of the original cell into two daughter cells. (Gene Ontology, GO_0000281)
Link: http://amigo.geneontology.org/amigo/term/GO:0000281
